GO term: ERAD pathway
Species: Dictyostelium discoideum
Database: Gene Ontology annotations
Description: The protein catabolic pathway which targets endoplasmic reticulum (ER)-resident proteins for degradation by the cytoplasmic proteasome. It begins with recognition of the ER-resident protein, includes retrotranslocation (dislocation) of the protein from the ER to the cytosol, protein modifications necessary for correct substrate transfer (e.g. ubiquitination), transport of the protein to the proteasome, and ends with degradation of the protein by the cytoplasmic proteasome.
Identifier: GO:0036503
Synonyms: endoplasmic reticulum-associated degradation; protein degradation by ERAD
Parent terms: is a proteasomal protein catabolic process; is a response to endoplasmic reticulum stress; is a response to chemical
Child terms with annotated genes: retrograde protein transport, ER to cytosol (4); ubiquitin-dependent glycoprotein ERAD pathway (1)
Aspect: biological process
Evidence codes: IBA biological aspect of ancestor; IEA electronic annotation; ISS sequence or structural similarity

Genes annotated directly (4):
- nosA (U box domain-containing protein): involved in, IEA
- DDB_G0275851 (OS-9-related protein): involved in, IEA; IBA
- derl1 (hypothetical protein): involved in, ISS; IBA
- DDB_G0278441 (hypothetical protein): involved in, IEA; IBA

Genes annotated directly: involved in, IBA (34):
cnxA, crtA, DDB_G0268746, DDB_G0268754, DDB_G0269430, DDB_G0269432, DDB_G0270552, DDB_G0272983, DDB_G0276445, DDB_G0277573, DDB_G0278979, DDB_G0280423, DDB_G0281369, DDB_G0282185, DDB_G0282845, DDB_G0283971, DDB_G0284391, DDB_G0284393, DDB_G0284395, DDB_G0284969, DDB_G0285333, DDB_G0285705, DDB_G0286511, DDB_G0287847, DDB_G0288007,
DDB_G0291259, DDB_G0292918, DDB_G0294380, derl2, grp94, npl4, psmC6, ufd1, yod1

Further genes annotated to more specific terms (4):
- DDB_G0277051 (glycoside hydrolase family 47 protein)
- DDB_G0282215 (AAA ATPase domain-containing protein)
- DDB_G0282241 (hypothetical protein)
- DDB_G0287543 (BCAP29/BCAP31 family protein)
